Organism: Homo sapiens
Source: DGIdb

Targets (18):
- APEX1 (apurinic/apyrimidinic endodeoxyribonuclease 1): DTC
- BDNF (brain derived neurotrophic factor): NCI
- CHRM2 (cholinergic receptor muscarinic 2): inhibitor; GuideToPharmacology
- CYP1A2 (cytochrome P450 family 1 subfamily A member 2): DTC, PharmGKB
- CYP2C19 (cytochrome P450 family 2 subfamily C member 19): DTC
- CYP2C9 (cytochrome P450 family 2 subfamily C member 9): DTC
- CYP2D6 (cytochrome P450 family 2 subfamily D member 6 (gene/pseudogene)): DTC, FDA
- CYP3A4 (cytochrome P450 family 3 subfamily A member 4): DTC, PharmGKB
- DRD1 (dopamine receptor D1): DTC
- EHMT2 (euchromatic histone lysine methyltransferase 2): DTC
- KCNH1 (potassium voltage-gated channel subfamily H member 1): blocker; GuideToPharmacology
- KCNH2 (potassium voltage-gated channel subfamily H member 2): DTC
- MC2R (melanocortin 2 receptor): NCI
- NR1H4 (nuclear receptor subfamily 1 group H member 4): DTC
- RXRA (retinoid X receptor alpha): DTC
- SLC6A2 (solute carrier family 6 member 2): inhibitor; ChEMBL, GuideToPharmacology, TEND, TTD, TdgClinicalTrial
- SLC6A4 (solute carrier family 6 member 4): inhibitor; ChEMBL, GuideToPharmacology, TEND, TdgClinicalTrial
- UGT1A4 (UDP glucuronosyltransferase family 1 member A4): PharmGKB

Compound: IMIPRAMINE HYDROCHLORIDE
